Organism: Rattus norvegicus
Source: Gene Ontology annotations
Aspect: biological process
Evidence codes: IEA electronic annotation; ISO sequence orthology

Genes annotated directly (3):
- Nme4 (NME/NM23 nucleoside diphosphate kinase 4): involved in, ISO
- Rab11fip3 (RAB11 family interacting protein 3): involved in, ISO
- Arf6 (ARF GTPase 6): involved in, IEA; ISO

GO term: protein localization to cleavage furrow
A process in which a protein is transported to, or maintained in, a location within a cleavage furrow.
Identifier: GO:1905345
Synonyms: protein localisation in cleavage furrow; protein localisation to cleavage furrow; protein localization in cleavage furrow
Parent terms: is a protein localization to membrane; is a protein localization to cell division site; is a protein localization to cell periphery
